PMC8006316-Table 2.Xlsx-Mock X Zikav UP-NSG ID
Homo sapiens, Enrichr library Rummagene signatures

Study: PMC8006316
Set type: gene sets mined from supplementary tables of open-access papers
Resource: https://rummagene.com/

Labelled up (117):
TNFRSF10B, DKK2, MAP3K7CL, DCLK1, NEGR1, PIK3C2B, NT5DC2, AFF2, TNFRSF10A, SLC38A4, BMP6, GFRA1, S100A4, RPLP0, KCNJ6, TNC, SYNPO2, RPL5, NALCN, RASSF2, SOWAHD, ZNF365, RPLP0P6, RASD2, PODN,
RGS5, PADI2, NIBAN1, RAB3B, COL26A1, MYOM1, RERG, RAB9B, IGFN1, RIMS3, RGS7, ARHGAP28, SCRG1, EYA4, RASL10B, RPS4X, EIF3L, GPLD1, DPYSL3, RPL7, ALDH2, TMEM170B, PRUNE2, TNFRSF10D, ACTG2,
MPP7, DEPP1, MYH11, COL14A1, KCND3, FABP3, FNDC1, FAT3, MFAP4, CLSTN2, TNFRSF10C, RPL4, FHOD3, ASPN, SH3PXD2A, RPL6, RPS17, TSPAN2, SYTL2, LUZP2, HSD17B6, RPSA, EEF2, SLC9A7, TXNDC16,
ALPL, EPHB6, RFLNB, AIF1L, PSAT1, PAPLN, LMOD1, AGT, ST6GALNAC5, DIO2, KIF1C, ADGRG1, HLF, PITPNM3, RPS3A, TMEM97, EEF1A1P5, DCDC2, CCDC89, EEF1B2, KCNS3, CPZ, EEF1A1, RASL12, RPS23,
LDB3, ACTA2, ACO1, ATP1A2, SMOC2, RARRES2, STOX2, CNN1, RPL23, MATN2, RPSA2, SEMA3F, GXYLT2, SYBU, SCG5, EIF4B, RPS6
